Organism: Macaca mulatta
Source: Gene Ontology annotations
Aspect: biological process
Evidence codes: IEA electronic annotation

Genes annotated directly (3):
- TNFRSF1A (TNF receptor superfamily member 1A): involved in, IEA
- BMPR2 (bone morphogenetic protein receptor type 2): involved in, IEA
- RBPJ (recombination signal binding protein for immunoglobulin kappa J region): involved in, IEA

Further genes annotated to more specific terms (15):
- ADAMTS19 (ADAM metallopeptidase with thrombospondin type 1 motif 19)
- ADAMTS5 (ADAM metallopeptidase with thrombospondin type 1 motif 5)
- BMP4 (bone morphogenetic protein 4)
- GJA5 (gap junction protein alpha 5)
- HEY2 (hes related family bHLH transcription factor with YRPW motif 2)
- HEYL (hes related family bHLH transcription factor with YRPW motif like)
- JAG1 (jagged canonical Notch ligand 1)
- NOTCH1 (notch receptor 1)
- NOTCH2 (notch receptor 2)
- SLIT2 (slit guidance ligand 2)
- SMAD2 (SMAD family member 2)
- SMAD6 (SMAD family member 6)
- STRA6 (signaling receptor and transporter of retinol STRA6)
- TBX20 (T-box transcription factor 20)
- TGFB2 (transforming growth factor beta 2)

GO term: pulmonary valve development
The progression of the pulmonary valve over time, from its formation to the mature structure.
Identifier: GO:0003177
Parent terms: is a semi-lunar valve development
Child terms with annotated genes: pulmonary valve morphogenesis (15)
